mmu-miR-6924-5p
Mus musculus, DIANA-TarBase v9

Targets supported by HITS-CLIP (10):
- Aff4 (AF4/FMR2 family, member 4)
- Arpc3 (actin related protein 2/3 complex, subunit 3)
- Crybg1 (crystallin beta-gamma domain containing 1)
- Eno1b (enolase 1B, retrotransposed)
- Psme3 (proteaseome (prosome, macropain) activator subunit 3 (PA28 gamma, Ki))
- Rpap1 (RNA polymerase II associated protein 1)
- S100a11 (S100 calcium binding protein A11)
- Taf5 (TATA-box binding protein associated factor 5)
- Yod1 (YOD1 deubiquitinase)
- Zfp598 (zinc finger protein 598)
